Organism: Homo sapiens
Source: GenCC gene-disease validity submissions

Genes (23):
- FANCB (FA complementation group B): supportive (autosomal recessive, Orphanet) PMID:20301575
- BRIP1 (BRCA1 interacting DNA helicase 1): definitive (autosomal recessive, Illumina) PMID:16116423 PMID:16116424; supportive (autosomal recessive, Orphanet) PMID:20301575
- FANCM (FA complementation group M): supportive (autosomal recessive, Orphanet) PMID:20301575; strong (autosomal recessive, G2P); limited (autosomal recessive, PanelApp Australia) PMID:28837162
- SLX4 (SLX4 structure-specific endonuclease subunit): supportive (autosomal recessive, Orphanet) PMID:20301575
- FANCD2 (FA complementation group D2): supportive (autosomal recessive, Orphanet) PMID:20301575
- ERCC4 (ERCC excision repair 4, endonuclease catalytic subunit): supportive (autosomal recessive, Orphanet) PMID:23623386
- UBE2T (ubiquitin conjugating enzyme E2 T): supportive (autosomal recessive, Orphanet) PMID:26046368
- FANCF (FA complementation group F): supportive (autosomal recessive, Orphanet) PMID:20301575
- FANCI (FA complementation group I): supportive (autosomal recessive, Orphanet) PMID:20301575
- FANCA (FA complementation group A): supportive (autosomal recessive, Orphanet) PMID:20301575
- FANCC (FA complementation group C): supportive (autosomal recessive, Orphanet) PMID:20301575
- RAD51C (RAD51 paralog C): supportive (autosomal recessive, Orphanet) PMID:20301575
- FAAP100 (FA core complex associated protein 100): supportive (autosomal recessive, Orphanet) PMID:40244696
- RAD51 (RAD51 recombinase): supportive (autosomal recessive, Orphanet) PMID:26681308
- PALB2 (partner and localizer of BRCA2): supportive (autosomal recessive, Orphanet) PMID:20301575
- FANCL (FA complementation group L): supportive (autosomal recessive, Orphanet) PMID:20301575
- XRCC2 (X-ray repair cross complementing 2): supportive (autosomal recessive, Orphanet) PMID:22232082 PMID:27208205
- BRCA2 (BRCA2 DNA repair associated): supportive (autosomal recessive, Orphanet) PMID:20301575
- BRCA1 (BRCA1 DNA repair associated): supportive (autosomal recessive, Orphanet) PMID:29133208
- MAD2L2 (mitotic arrest deficient 2 like 2): supportive (autosomal recessive, Orphanet) PMID:27500492
- FANCG (FA complementation group G): supportive (autosomal recessive, Orphanet) PMID:20301575
- RFWD3 (ring finger and WD repeat domain 3): supportive (autosomal recessive, Orphanet) PMID:28691929
- FANCE (FA complementation group E): supportive (autosomal recessive, Orphanet) PMID:20301575

Shown not to apply (1):
- FANCM : refuted evidence (autosomal recessive, ClinGen) PMID:19423727 PMID:19561169

Disease: Fanconi anemia
Identifier: MONDO:0019391
